Organism: Homo sapiens
Source: Human Phenotype Ontology gene annotations

Genes with this phenotype in their diseases (1):
- DKK1 (dickkopf Wnt signaling pathway inhibitor 1): Arnold-Chiari malformation type I (ORPHA:268882, frequent)

Phenotype: Abnormality of the twelfth cranial nerve
Abnormality of the twelfth cranial nerve.
Identifier: HP:0010826
Synonyms: Abnormality of cranial nerve 12; Abnormality of cranial nerve xii; Abnormality of the hypoglossal nerve
Parent terms: is a Abnormal lingual nerve morphology
